microRNA set: negative regulation of primary amine oxidase activity (GO:1902283)
Species: Homo sapiens
Database: miEAA, GO Annotations indirect mature

microRNAs (28):
hsa-miR-126-5p, hsa-miR-1282, hsa-miR-1303, hsa-miR-181a-5p, hsa-miR-193b-5p, hsa-miR-19a-3p, hsa-miR-19b-3p, hsa-miR-26b-5p, hsa-miR-3187-3p, hsa-miR-335-3p, hsa-miR-335-5p, hsa-miR-3622a-3p, hsa-miR-3622b-3p, hsa-miR-4435, hsa-miR-4699-5p, hsa-miR-4701-5p, hsa-miR-4755-3p, hsa-miR-483-5p, hsa-miR-548s, hsa-miR-556-3p, hsa-miR-5580-3p, hsa-miR-588, hsa-miR-6504-3p, hsa-miR-6765-3p, hsa-miR-6800-5p,
hsa-miR-765, hsa-miR-766-5p, hsa-miR-873-5p
